Organism: Caenorhabditis elegans
Source: Alliance of Genome Resources curated wild-type expression

Genes expressed here (1):
- elt-1 (GATA-type domain-containing protein;Transcription factor elt-1): (L2 larva Ce, RNA in situ) PMID:29108019

Structure: V3R.a
Anterior daughter cell of V3R, fuses into postembryonic large hypodermal syncytium hyp7.
Identifier: WBbt:0004271
Parent terms: is a hyp7 precursor cell
